Organism: Mus musculus
Source: MSigDB 2026.2.Mm, Mammalian Phenotype Ontology

Members (29):
- Als2 (alsin Rho guanine nucleotide exchange factor)
- Ar (androgen receptor)
- Asah1 (N-acylsphingosine amidohydrolase 1)
- Barx2 (BarH-like homeobox 2)
- Bub1b (BUB1B, mitotic checkpoint serine/threonine kinase)
- Cfap276 (cilia and flagella associated protein 276)
- Clcc1 (chloride channel CLIC-like 1)
- Col13a1 (collagen, type XIII, alpha 1)
- Des (desmin)
- Dmd (dystrophin, muscular dystrophy)
- Ighmbp2 (immunoglobulin mu DNA binding protein 2)
- Itga7 (integrin alpha 7)
- Lamc1 (laminin, gamma 1)
- Ldb3 (LIM domain binding 3)
- Lmod3 (leiomodin 3 (fetal))
- Morc2a (microrchidia 2A)
- Myh4 (myosin, heavy polypeptide 4, skeletal muscle)
- Orai1 (ORAI calcium release-activated calcium modulator 1)
- Plaa (phospholipase A2, activating protein)
- Slc18a3 (solute carrier family 18 (vesicular monoamine), member 3)
- Slc6a8 (solute carrier family 6 (neurotransmitter transporter, creatine), member 8)
- Tcap (titin-cap)
- Tnnt1 (troponin T1, skeletal, slow)
- Ttn (titin)
- Ttpa (tocopherol (alpha) transfer protein)
- Vapb (vesicle-associated membrane protein, associated protein B and C)
- Vegfa (vascular endothelial growth factor A)
- Wasf1 (WASP family, member 1)
- Zfp106 (zinc finger protein 106)

Set: MP_SKELETAL_MUSCLE_FIBER_ATROPHY
acquired diminution of the size of skeletal muscle fibers associated with wasting as from death and reabsorption of cells, diminished cellular proliferation, decreased cellular volume, pressure, ischemia, malnutrition, reduced function or malfunction, or hormonal changes; occurs with age, immobilization, weightlessness, malnutrition or denervation
Exact source: MP:0009413
